regulation of small GTPase mediated signal transduction
Candida tropicalis MYA-3404, Gene Ontology annotations

Any process that modulates the frequency, rate or extent of small GTPase mediated signal transduction.

Identifier: GO:0051056
Synonyms: regulation of small GTPase-mediated signal transduction
Parent terms: is a regulation of intracellular signal transduction
Regulates: regulates small GTPase-mediated signal transduction
Child terms with annotated genes: regulation of ARF protein signal transduction (3); regulation of Rho protein signal transduction (7); regulation of Ras protein signal transduction (2); negative regulation of small GTPase mediated signal transduction (3)
Aspect: biological process
Evidence codes: IEA electronic annotation

Genes annotated directly: acts upstream of or within, IEA (8):
- LTE1 (mitotic regulator)
- BUD5 (Ras family guanine nucleotide exchange factor)
- CSC25 (Ras family guanine nucleotide exchange factor)
- IRA2 (Ras GTPase activating protein)
- BEM2 (Bem2p)
- BUD2 (Bud2p)
- IQG1 (Iqg1p)
- TSC2 (Tsc2p)

Further genes annotated to more specific terms (12):
CDC24, CTRG_01693, CTRG_04925, CTRG_05122, CTRG_06225, GEA2, LRG1, PDE1, PDE2, ROM2, SEC7, TUS1
